Organism: Homo sapiens
Source: Harmonizome dataset Pathway Commons Protein-Protein Interactions
Set type: interacting protein
Association: protein-protein associations from low-throughput or high-throughput protein-protein interaction data
Measurement: association by data aggregation

Genes (786):
AARS2, AASS, ABCB7, ABCF1, ABT1, ACAD9, ACADVL, ACLY, ACOT9, AFG3L2, AGK, AHNAK, AIFM1, AIMP1, AIMP2, AKAP1, AKAP8, ALDH18A1, ALDH1B1, ALDH1L2, ALDH2, ALYREF, ANXA2, AP2A1, AP2M1,
APEX1, API5, ARRB1, ASF1A, ASPH, ATAD3A, ATAD3B, ATP5F1A, ATP5F1B, ATP5F1C, ATP5F1D, ATP5MG, ATP5PB, ATP5PD, ATP5PO, AUH, BCAS2, BCLAF1, BMS1, BUD23, BUD31, BYSL, C19orf53, C1QBP, CALR,
CAND1, CAPRIN1, CAVIN1, CAVIN3, CCAR1, CCDC124, CCDC86, CCDC88C, CCT2, CCT3, CCT4, CCT5, CCT6A, CCT7, CDC42, CDC5L, CDKN2AIP, CELF1, CHCHD1, CHD3, CHERP, CHTF18, CIRBP, CKAP4, CKAP5,
CLPB, CLPX, CNBP, CNP, COL17A1, COLGALT1, COQ8A, COX4I1, CPSF1, CPSF2, CPSF6, CPSF7, CPT1A, CPT2, CRYBG1, CSDE1, CSNK2B, CSTF1, CSTF2, CSTF3, CTCF, CTNND1, CWF19L1, DAP3, DARS1,
DARS2, DAZAP1, DBR1, DBT, DDOST, DDRGK1, DDX1, DDX17, DDX18, DDX21, DDX23, DDX27, DDX28, DDX39B, DDX3X, DDX46, DDX47, DDX5, DDX50, DDX54, DDX55, DDX56, DDX6, DECR1, DHCR24,
DHRS2, DHX15, DHX16, DHX30, DHX38, DHX9, DIS3, DKC1, DLD, DNAJA3, DNAJC13, DNAJC9, DPY30, DRG1, DUS3L, ECH1, ECI1, EEF1E1, EFTUD2, EHHADH, EIF2AK2, EIF2S1, EIF2S2, EIF2S3, EIF3A,
EIF3B, EIF3C, EIF3D, EIF3E, EIF3F, EIF3G, EIF3H, EIF3I, EIF3K, EIF3L, EIF3M, EIF4A1, EIF4B, EIF4E, EIF4G1, EIF4H, EIF5B, ELAVL1, EMG1, EML4, EPB41L1, EPRS1, ERAL1, ERH, ERLIN2,
ESF1, ESYT1, ESYT2, ETFA, EWSR1, EXOSC4, EXOSC5, EXOSC6, FAM120A, FAR1, FARP1, FARS2, FASTKD1, FASTKD2, FBL, FCF1, FEN1, FGFBP1, FIP1L1, FLAD1, FMR1, FN1, FUBP1, FUBP3, FUS,
FXR1, G3BP1, G3BP2, GADD45GIP1, GEMIN5, GLDC, GLUD1, GNL2, GNL3, GPATCH4, GPKOW, GRPEL1, GRSF1, GRWD1, GTF2I, GTF3C1, GTF3C2, GTF3C4, GTF3C5, GTPBP1, GUF1, GVINP1, H1-10, H1-2, H1-3,
H1-4, H1-5, H3-3A, H4C6, HACD3, HADHA, HADHB, HARS2, HDHD5, HDLBP, HEXIM1, HEXIM2, HK1, HKDC1, HMGB1, HMGB2, HMGB3, HNF4A, HNRNPA0, HNRNPA1, HNRNPA2B1, HNRNPA3, HNRNPAB, HNRNPC, HNRNPD,
HNRNPDL, HNRNPF, HNRNPH1, HNRNPH2, HNRNPH3, HNRNPK, HNRNPL, HNRNPLL, HNRNPM, HNRNPR, HNRNPU, HNRNPUL2, HP1BP3, HPSE, HS2ST1, HSD17B10, HSD17B4, HSDL2, HSPA1B, HSPA8, HSPA9, HSPD1, HTATSF1, IARS1, IFI16,
IGF2BP1, IGF2BP2, IGF2BP3, IK, ILF2, ILF3, IMMT, IMP3, IMPDH2, IQGAP1, ISCA1, KARS1, KCTD12, KHDRBS1, KHSRP, KPNA2, KPNB1, LAD1, LAMA5, LARP1, LARP4, LARS1, LDHA, LDHB, LETM1,
LIG3, LIN7C, LLGL2, LLPH, LONP1, LRPPRC, LRRC47, LRRC59, LSG1, LSM14A, LSM2, LSM3, LSM6, LSM7, LUC7L, LUC7L2, LUC7L3, LYAR, MAGT1, MALSU1, MAP4, MARCKS, MARK2, MARS1, MATR3,
MCAT, MCCC2, MCM3, MCM4, MCM5, MCU, ME2, MED1, METTL17, MGME1, MICU1, MICU2, MMAB, MMUT, MOGS, MOV10, MPG, MPHOSPH10, MRM1, MRM3, MRPL1, MRPL10, MRPL11, MRPL12, MRPL13,
MRPL14, MRPL15, MRPL16, MRPL17, MRPL18, MRPL19, MRPL2, MRPL20, MRPL21, MRPL22, MRPL24, MRPL27, MRPL28, MRPL3, MRPL32, MRPL37, MRPL39, MRPL4, MRPL40, MRPL41, MRPL43, MRPL44, MRPL46, MRPL47, MRPL48,
MRPL49, MRPL50, MRPL51, MRPL54, MRPL55, MRPL58, MRPL9, MRPS10, MRPS11, MRPS12, MRPS14, MRPS15, MRPS16, MRPS17, MRPS18A, MRPS18B, MRPS18C, MRPS2, MRPS21, MRPS22, MRPS23, MRPS24, MRPS25, MRPS26, MRPS27,
MRPS28, MRPS30, MRPS31, MRPS34, MRPS35, MRPS5, MRPS6, MRPS7, MRPS9, MRRF, MSH2, MTDH, MTG1, MTHFD1, MTIF2, MTPAP, MTRES1, MTREX, MYBBP1A, NAA38, NAP1L1, NARS1, NARS2, NAT10, NCAPD3,
NDUFA13, NDUFA9, NDUFAF3, NDUFS1, NDUFS2, NDUFS3, NDUFS8, NDUFV1, NECAB2, NELFA, NELFB, NELFCD, NGRN, NIPSNAP1, NME1, NME2, NME4, NMT1, NOA1, NOC2L, NOC3L, NOC4L, NOLC1, NOM1, NONO,
NOP14, NOP16, NOP53, NOP56, NOP9, NPM1, NRF1, NSUN2, NSUN4, NUCLEOLIN, NUDT21, NUSAP1, OAT, OXA1L, P4HB, PABPC1, PABPN1, PARN, PARP1, PARS2, PATL1, PCBP1, PCBP2, PCCB, PDK3,
PECR, PEG10, PEG3, PES1, PGAM5, PGD, PHB1, PHB2, PIP4K2A, PKP3, PLCD3, PLEC, PLK1, PLOD1, PLOD3, PLRG1, PMPCA, PMPCB, PNO1, PNPLA6, PNPT1, POLD1, POLD3, POLDIP2, POLDIP3,
POLR1A, POLR1C, POLR1G, POLR2A, POLR2B, POLR2C, POLR2D, POLR2E, POLR2H, POLR2I, POLR3A, POLR3C, POLR3D, POLRMT, POP1, POP5, PPIG, PPIL4, PPP1CA, PPP1R10, PRDX4, PRDX5, PRKDC, PRMT1, PRORP,
PRP4K, PRPF19, PRPF3, PRPF31, PRPF4, PRPF6, PRPF8, PRRC2C, PSPC1, PTBP1, PTBP3, PTCD1, PTCD3, PUF60, PUM3, PUS1, PUS7, PUSL1, PYCR2, QARS, RANBP2, RARS1, RARS2, RBFA, RBM10,
RBM14, RBM15, RBM19, RBM26, RBM27, RBM3, RBM39, RBM42, RBMX, RCC1, RCC1L, RECQL, RFC2, RFC4, RNMT, RPL10, RPL15, RPL17, RPL18, RPL18A, RPL19, RPL21, RPL22, RPL23, RPL23A,
RPL24, RPL26, RPL26L1, RPL27, RPL27A, RPL3, RPL31, RPL32, RPL35, RPL36, RPL36A, RPL38, RPL4, RPL5, RPL6, RPL7A, RPL8, RPLP2, RPN1, RPP30, RPP38, RPS10, RPS11, RPS12, RPS13,
RPS14, RPS15, RPS15A, RPS17, RPS18, RPS19BP1, RPS2, RPS23, RPS24, RPS25, RPS26, RPS27, RPS28, RPS29, RPS3, RPS3A, RPS4X, RPS4Y1, RPS6, RPS7, RPS8, RPS9, RPSA, RPUSD3, RPUSD4,
RRP12, RSL1D1, RTCB, RTRAF, S100A10, SAFB2, SARS2, SART1, SCAF4, SDAD1, SDHA, SEPTIN2, SEPTIN7, SEPTIN9, SERBP1, SF3A1, SF3A2, SF3A3, SF3B1, SF3B2, SF3B3, SF3B4, SF3B5, SFPQ, SFXN1,
SGPL1, SHMT2, SLC1A3, SLC25A1, SLC25A10, SLC25A11, SLC25A12, SLC25A13, SLC25A18, SLC25A3, SLC25A4, SLC25A5, SLC25A6, SLC27A2, SLC3A2, SLIRP, SLTM, SMARCC1, SMU1, SND1, SNRNP200, SNRNP70, SNRPA, SNRPA1, SNRPB2,
SNRPC, SNRPD1, SNRPD2, SNRPD3, SNRPE, SOX15, SPATS2L, SREK1, SRP14, SRP9, SRPRA, SRPRB, SRSF1, SRSF11, SRSF2, SRSF3, SRSF4, SRSF5, SRSF6, SRSF7, SRSF9, SSB, SSBP1, SSR4, STAU1,
STOML2, STRAP, SUB1, SUCLA2, SUPT5H, SUPV3L1, SYNCRIP, SYNE1, TAF15, TARDBP, TARS2, TCP1, TDRD5, TEFM, TFAM, TFB1M, TFB2M, TFPI, THNSL1, THRAP3, TIAL1, TIMM21, TJP1, TJP2, TMEM109,
TMEM214, TMLHE, TMPO, TOE1, TOP1, TOX4, TP53, TRIM25, TRIM28, TRIM29, TRMT10C, TRMT112, TRMT2A, TRMT6, TRMT61A, TRUB2, TSLIG3A, TSLIG3B, TSN, TSR1, TUBA1C, TUBB, TUFM, TWNK, U2AF1,
U2AF2, U2SURP, UBA52, UBAP2L, UBC, UFL1, UQCRC1, UQCRC2, UQCRFS1, USP10, USP39, USP7, UTP14A, UTP23, UTP3, VARS2, VDAC1, VDAC3, XAB2, XRCC5, XRCC6, XRN2, YARS2, YBX1, YBX3,
YME1L1, YTHDF3, ZC3H14, ZC3H15, ZC3H4, ZC3HAV1, ZCCHC3, ZCCHC8, ZFP91, ZNF326, ZNF787

Set: GTPBP10
GTP-binding protein 10 (putative). Small G proteins, such as GTPBP10, act as molecular switches that play crucial roles in the regulation of fundamental cellular processes such as protein synthesis, nuclear transport, membrane trafficking, and signal transduction (Hirano et al., 2006 [PubMed 17054726]).[supplied by OMIM, Mar 2008] (NCBI Entrez Gene Database, 85865)
Link: http://www.ncbi.nlm.nih.gov/gene/85865
